KRTAP19-2 (Homo sapiens): relations recorded in curated interaction databases

KRTAP19-2 interacts with ADAMTSL4 (IntAct/BioGRID) [PMID 32296183]; ANAPC11 (IntAct/BioGRID) [PMID 32296183]; ATN1 (IntAct/BioGRID) [PMID 32296183]; C11orf16 (BioGRID) [PMID 32296183]; CHRD (IntAct/BioGRID) [PMID 32296183]; COL8A1 (IntAct/BioGRID) [PMID 32296183]; CREB5 (IntAct/BioGRID) [PMID 32296183]; CYSRT1 (IntAct/BioGRID) [PMID 32296183]; EFEMP1 (IntAct/BioGRID) [PMID 32296183]; ETHE1 (IntAct/BioGRID) [PMID 32296183]; FBLN1 (IntAct/BioGRID) [PMID 32296183]; FOXD2 (IntAct/BioGRID) [PMID 32296183]; FOXH1 (IntAct/BioGRID) [PMID 32296183]; GNE (IntAct/BioGRID) [PMID 32296183]; HOXC8 (IntAct/BioGRID) [PMID 32296183]; HSD3B7 (IntAct/BioGRID) [PMID 32296183]; KPRP (IntAct/BioGRID) [PMID 32296183]; KRTAP12-2 (IntAct/BioGRID) [PMID 32296183]; KRTAP12-4 (IntAct/BioGRID) [PMID 32296183]; KRTAP3-3 (IntAct/BioGRID) [PMID 32296183]; KRTAP4-12 (IntAct/BioGRID) [PMID 32296183]; KRTAP6-3 (BioGRID) [PMID 32296183]; KRTAP9-3 (IntAct/BioGRID) [PMID 32296183]; LCE2D (IntAct/BioGRID) [PMID 32296183]; MEIS2 (IntAct/BioGRID) [PMID 32296183].
KRTAP19-2 interacts with MGAT5B (BioGRID) [PMID 32296183]; MKRN3 (IntAct/BioGRID) [PMID 32296183]; NTAQ1 (IntAct/BioGRID) [PMID 32296183]; OLIG3 (IntAct/BioGRID) [PMID 32296183]; OTX1 (IntAct/BioGRID) [PMID 32296183]; PCSK5 (IntAct/BioGRID) [PMID 32296183]; PIGS (IntAct/BioGRID) [PMID 32296183]; POU4F2 (IntAct/BioGRID) [PMID 32296183]; RHBG (IntAct/BioGRID) [PMID 32296183]; SLC12A4 (IntAct/BioGRID) [PMID 32296183]; SLC15A3 (IntAct/BioGRID) [PMID 32296183]; SMARCC1 (IntAct/BioGRID) [PMID 32296183]; SNRPC (IntAct/BioGRID) [PMID 32296183]; SPAG8 (IntAct/BioGRID) [PMID 32296183]; TEKT4 (IntAct/BioGRID) [PMID 32296183]; TENT5D (IntAct/BioGRID) [PMID 32296183]; TFAP2D (IntAct/BioGRID) [PMID 32296183]; VENTX (IntAct/BioGRID) [PMID 32296183]; VGLL3 (IntAct/BioGRID) [PMID 32296183]; VWC2L (IntAct/BioGRID) [PMID 32296183]; ZIC1 (IntAct/BioGRID) [PMID 32296183].